GABARAPL1 (Homo sapiens): relations recorded in curated interaction databases

GABARAPL1 interacts with ACADM (IntAct) [PMID 20562859]; ACLY (BioGRID) [PMID 29149599]; ACOX1 (IntAct) [PMID 20562859]; ACTA2 (IntAct) [PMID 20562859]; ACTB (IntAct) [PMID 20562859]; ACTBL2 (IntAct) [PMID 20562859]; ACTN1 (IntAct) [PMID 20562859]; AGL (IntAct) [PMID 20562859]; AGO1 (IntAct) [PMID 20562859]; AGO2 (IntAct) [PMID 20562859]; AHCY (IntAct) [PMID 20562859]; AHNAK (IntAct) [PMID 20562859]; AHNAK2 (IntAct/BioGRID) [PMID 25416956, 32296183]; AIFM1 (IntAct) [PMID 20562859]; ALB (IntAct) [PMID 20562859]; ALDH2 (IntAct) [PMID 20562859]; ALDH3A2 (IntAct) [PMID 20562859]; ALDH9A1 (IntAct) [PMID 20562859]; ALDOA (BioGRID) [PMID 35831314]; ALDOC (IntAct) [PMID 20562859]; ALYREF (IntAct) [PMID 20562859]; AMBRA1 (BioGRID) [PMID 30217973]; AMPD1 (IntAct) [PMID 20562859]; ANK2 (IntAct/BioGRID) [PMID 20562859, 29867141]; ANK3 (BioGRID) [PMID 29867141].
GABARAPL1 interacts with ANKFY1 (IntAct) [PMID 20562859]; ANXA1 (IntAct) [PMID 20562859]; ANXA2 (IntAct) [PMID 20562859]; ANXA2P2 (IntAct) [PMID 20562859]; ANXA4 (IntAct) [PMID 20562859]; ANXA7 (IntAct) [PMID 20562859]; APEX1 (BioGRID) [PMID 28986522]; APOBEC3B (IntAct) [PMID 20562859]; APPL1 (IntAct) [PMID 37219487]; ARF1 (IntAct) [PMID 20562859]; ARID1B (IntAct) [PMID 20562859]; ATG10 (IntAct) [PMID 20562859]; ATG101 (IntAct) [PMID 20562859]; ATG13 (IntAct/BioGRID) [PMID 20562859, 23043107, 28253953]; ATG16L1 (IntAct) [PMID 20562859]; ATG2A (IntAct/BioGRID) [PMID 20562859]; ATG3 (IntAct/BioGRID) [PMID 16704426, 20562859]; ATG4A (IntAct/BioGRID) [PMID 25416956, 32296183]; ATG4B (IntAct/BioGRID) [PMID 16704426, 19549685, 20562859, 28287329, 32296183, 33961781 and 1 more]; ATG4C (BioGRID) [PMID 33961781]; ATG4D (BioGRID) [PMID 19549685]; ATG5 (IntAct) [PMID 20562859]; ATG7 (IntAct/BioGRID) [PMID 16704426, 20562859]; ATP1A3 (BioGRID) [PMID 22120110]; ATP5F1A (IntAct) [PMID 20562859].
GABARAPL1 interacts with ATP5F1B (IntAct) [PMID 20562859]; ATP5F1C (IntAct) [PMID 20562859]; ATP5MG (IntAct) [PMID 20562859]; ATP5PO (IntAct) [PMID 20562859]; AZI2 (IntAct) [PMID 37219487]; BCKDHA (IntAct) [PMID 20562859]; BCR (BioGRID) [PMID 36736316]; BNIP3L (IntAct/BioGRID) [PMID 20010802, 32296183]; BRD9 (IntAct) [PMID 37219487]; BRIX1 (IntAct) [PMID 20562859]; BSCL2 (IntAct/BioGRID) [PMID 32296183]; BSDC1 (IntAct/BioGRID) [PMID 32296183]; BUB3 (IntAct) [PMID 20562859]; C18orf32 (IntAct) [PMID 20562859]; C1QBP (IntAct) [PMID 20562859]; CAD (IntAct) [PMID 20562859]; CALCOCO1 (IntAct/BioGRID) [PMID 31971854, 32296183]; CALCOCO2 (IntAct/BioGRID/HPRD) [PMID 16189514, 25416956, 25771791, 32296183]; CALML5 (IntAct) [PMID 20562859]; CALR (IntAct) [PMID 20562859]; CANX (IntAct) [PMID 20562859]; CAPZB (IntAct) [PMID 20562859]; CARM1 (IntAct) [PMID 20562859]; CARS2 (IntAct) [PMID 37219487]; CAT (IntAct) [PMID 20562859].
GABARAPL1 interacts with CBR3 (IntAct) [PMID 20562859]; CCPG1 (BioGRID) [PMID 31006538]; CCT2 (IntAct/BioGRID) [PMID 20562859, 35366418]; CCT3 (IntAct) [PMID 20562859]; CCT4 (IntAct) [PMID 20562859]; CCT6A (BioGRID) [PMID 35366418]; CCT8 (IntAct) [PMID 20562859]; CDC5L (IntAct) [PMID 20562859]; CDK4 (IntAct) [PMID 20562859]; CFL1 (IntAct) [PMID 20562859]; CHRNA4 (BioGRID) [PMID 33961781]; CIRBP (IntAct) [PMID 20562859]; CLIC1 (IntAct) [PMID 20562859]; CLINT1 (IntAct/BioGRID) [PMID 20562859]; CLTC (IntAct) [PMID 20562859]; CLTCL1 (IntAct) [PMID 20562859]; CNN3 (IntAct) [PMID 20562859]; CPSF6 (IntAct) [PMID 20562859]; CREB3L2 (BioGRID) [PMID 32296183]; CRKL (IntAct) [PMID 20562859]; CSNK2B (IntAct) [PMID 20562859]; CSRP2 (IntAct) [PMID 20562859]; CSTB (IntAct) [PMID 20562859]; CTPS1 (IntAct) [PMID 20562859]; CTSA (IntAct) [PMID 20562859].
GABARAPL1 interacts with CTSD (IntAct) [PMID 20562859]; CUL3 (IntAct/BioGRID) [PMID 20562859, 25684205]; CYP2C8 (IntAct) [PMID 20562859]; CYP4Z2P (IntAct) [PMID 20562859]; DAZAP1 (IntAct) [PMID 20562859]; DCD (IntAct) [PMID 20562859]; DDB1 (IntAct) [PMID 20562859]; DDOST (IntAct) [PMID 20562859]; DDX1 (IntAct) [PMID 20562859]; DDX17 (IntAct) [PMID 20562859]; DDX21 (IntAct) [PMID 20562859]; DDX3X (IntAct) [PMID 20562859]; DDX5 (IntAct) [PMID 20562859]; DHX15 (IntAct) [PMID 20562859]; DHX30 (IntAct) [PMID 20562859]; DHX9 (IntAct) [PMID 20562859]; DISC1 (IntAct/BioGRID) [PMID 32296183]; DLAT (IntAct) [PMID 20562859]; DLD (IntAct) [PMID 20562859]; DNAAF4 (IntAct/BioGRID) [PMID 20562859]; DNAJB1 (IntAct) [PMID 20562859]; DNAJC10 (IntAct) [PMID 20562859]; DOK1 (IntAct) [PMID 20562859]; DSC2 (IntAct) [PMID 20562859]; DSG1 (IntAct) [PMID 20562859].
GABARAPL1 interacts with DSP (IntAct) [PMID 20562859]; DUT (IntAct) [PMID 20562859]; DVL2 (BioGRID) [PMID 21691068]; DYNLL1 (IntAct/BioGRID) [PMID 32296183]; ECH1 (IntAct) [PMID 20562859]; EEF1A1 (IntAct) [PMID 20562859]; EEF1A2 (IntAct) [PMID 20562859]; EEF1B2 (IntAct) [PMID 20562859]; EEF1G (IntAct) [PMID 20562859]; EEF2 (IntAct) [PMID 20562859]; EFTUD2 (IntAct) [PMID 20562859]; EIF4A1 (IntAct) [PMID 20562859]; EIF5A (IntAct) [PMID 20562859]; EIF5A2 (IntAct) [PMID 20562859]; ELAVL1 (IntAct) [PMID 20562859]; ENO1 (IntAct) [PMID 20562859]; ENO2 (IntAct) [PMID 20562859]; EPDR1 (IntAct) [PMID 20562859]; EPPK1 (IntAct) [PMID 20562859]; ERBB2 (IntAct/BioGRID) [PMID 31980649]; ERBB3 (IntAct/BioGRID) [PMID 31980649]; EWSR1 (IntAct) [PMID 20562859]; EXOSC9 (IntAct) [PMID 20562859]; EZR (IntAct) [PMID 20562859]; F7 (IntAct) [PMID 20562859].
GABARAPL1 interacts with FAM91A1 (IntAct) [PMID 20562859]; FASN (IntAct) [PMID 20562859]; FLCN (IntAct) [PMID 20562859]; FLG2 (IntAct) [PMID 20562859]; FLNA (IntAct) [PMID 20562859]; FLNB (IntAct) [PMID 20562859]; FNBP1 (IntAct) [PMID 20562859]; FNIP1 (IntAct) [PMID 20562859]; FTH1 (BioGRID) [PMID 29149599]; FTSJ3 (IntAct) [PMID 20562859]; FUNDC1 (IntAct/BioGRID) [PMID 25416956]; FUS (IntAct) [PMID 20562859]; FYCO1 (IntAct) [PMID 20562859]; G3BP1 (IntAct) [PMID 20562859]; GABARAP (IntAct/BioGRID) [PMID 20562859]; GABARAPL2 (IntAct/BioGRID) [PMID 20562859]; GAPDH (IntAct) [PMID 20562859]; GART (IntAct) [PMID 20562859]; GFAP (IntAct) [PMID 20562859]; GPC6 (IntAct) [PMID 20562859]; GRWD1 (IntAct) [PMID 20562859]; GSN (IntAct) [PMID 20562859]; GSTP1 (IntAct) [PMID 20562859]; GTF2I (IntAct) [PMID 20562859]; GYG1 (IntAct) [PMID 20562859].
GABARAPL1 interacts with GYS1 (IntAct/BioGRID) [PMID 20562859]; H1-10 (IntAct) [PMID 20562859]; H1-2 (IntAct) [PMID 20562859]; H2AC4 (IntAct) [PMID 20562859]; H2AC8 (IntAct) [PMID 20562859]; H2BC13 (IntAct) [PMID 20562859]; H2BC21 (IntAct) [PMID 20562859]; H4C1 (IntAct) [PMID 20562859]; H4C11 (IntAct) [PMID 20562859]; H4C12 (IntAct) [PMID 20562859]; H4C13 (IntAct) [PMID 20562859]; H4C14 (IntAct) [PMID 20562859]; H4C15 (IntAct) [PMID 20562859]; H4C16 (IntAct) [PMID 20562859]; H4C2 (IntAct) [PMID 20562859]; H4C3 (IntAct) [PMID 20562859]; H4C4 (IntAct) [PMID 20562859]; H4C5 (IntAct) [PMID 20562859]; H4C6 (IntAct) [PMID 20562859]; H4C8 (IntAct) [PMID 20562859]; H4C9 (IntAct) [PMID 20562859]; HACD3 (IntAct) [PMID 20562859]; HADHA (IntAct/BioGRID) [PMID 20562859]; HADHB (IntAct/BioGRID) [PMID 20562859]; HBB (BioGRID) [PMID 22120110, 33961781].
GABARAPL1 interacts with HNRNPA1 (IntAct) [PMID 20562859]; HNRNPA2B1 (IntAct) [PMID 20562859]; HNRNPA3 (IntAct) [PMID 20562859]; HNRNPAB (IntAct) [PMID 20562859]; HNRNPC (IntAct) [PMID 20562859]; HNRNPD (IntAct) [PMID 20562859]; HNRNPDL (IntAct) [PMID 20562859]; HNRNPF (IntAct) [PMID 20562859]; HNRNPH1 (IntAct/BioGRID) [PMID 20562859, 26760575]; HNRNPH2 (IntAct) [PMID 20562859]; HNRNPH3 (IntAct) [PMID 20562859]; HNRNPK (IntAct) [PMID 20562859]; HNRNPL (IntAct) [PMID 20562859]; HNRNPM (IntAct) [PMID 20562859]; HNRNPR (IntAct) [PMID 20562859]; HNRNPU (IntAct) [PMID 20562859]; HNRNPUL1 (IntAct) [PMID 20562859]; HPRT1 (IntAct) [PMID 20562859]; HSD17B10 (IntAct) [PMID 20562859]; HSD17B4 (IntAct) [PMID 20562859]; HSP90AA1 (IntAct/BioGRID) [PMID 20562859, 22120110, 29149599]; HSP90AA2P (IntAct) [PMID 20562859]; HSP90AB1 (IntAct/BioGRID) [PMID 20562859, 22120110, 29149599]; HSP90B1 (IntAct) [PMID 20562859]; HSPA1A (IntAct) [PMID 20562859].
GABARAPL1 interacts with HSPA1B (IntAct) [PMID 20562859]; HSPA1L (IntAct) [PMID 20562859]; HSPA4 (IntAct) [PMID 20562859]; HSPA5 (IntAct) [PMID 20562859]; HSPA6 (IntAct) [PMID 20562859]; HSPA7 (IntAct) [PMID 20562859]; HSPA8 (IntAct) [PMID 20562859]; HSPA9 (IntAct) [PMID 20562859]; HSPB1 (IntAct) [PMID 20562859]; HSPD1 (IntAct) [PMID 20562859]; HSPE1 (IntAct) [PMID 20562859]; HSPH1 (IntAct) [PMID 20562859]; HYPK (BioGRID) [PMID 34836490]; IGF2BP1 (IntAct) [PMID 20562859]; IGF2BP3 (IntAct) [PMID 20562859]; IGHG2 (IntAct) [PMID 20562859]; IGHM (IntAct) [PMID 20562859]; IGKV1-5 (IntAct) [PMID 20562859]; IGKV3-20 (IntAct) [PMID 20562859]; ILF2 (IntAct) [PMID 20562859]; ILF3 (IntAct) [PMID 20562859]; IMPDH2 (IntAct/BioGRID) [PMID 20562859, 29149599]; IPO5 (IntAct/BioGRID) [PMID 20562859]; JUP (IntAct) [PMID 20562859]; KARS1 (IntAct) [PMID 20562859].
GABARAPL1 interacts with KBTBD6 (IntAct/BioGRID) [PMID 20562859, 25684205]; KBTBD7 (IntAct/BioGRID) [PMID 20562859, 25416956, 25684205]; KEAP1 (IntAct/BioGRID) [PMID 20562859]; KHSRP (IntAct) [PMID 20562859]; KRT1 (IntAct) [PMID 20562859]; KRT10 (IntAct) [PMID 20562859]; KRT13 (IntAct) [PMID 20562859]; KRT14 (IntAct) [PMID 20562859]; KRT16 (IntAct) [PMID 20562859]; KRT17 (IntAct) [PMID 20562859]; KRT2 (IntAct) [PMID 20562859]; KRT24 (IntAct) [PMID 20562859]; KRT3 (IntAct) [PMID 20562859]; KRT4 (IntAct) [PMID 20562859]; KRT5 (IntAct) [PMID 20562859]; KRT6A (IntAct) [PMID 20562859]; KRT6B (IntAct) [PMID 20562859]; KRT6C (IntAct) [PMID 20562859]; KRT75 (IntAct) [PMID 20562859]; KRT76 (IntAct) [PMID 20562859]; KRT77 (IntAct) [PMID 20562859]; KRT82 (IntAct) [PMID 20562859]; KRT9 (IntAct) [PMID 20562859]; KRTAP10-3 (BioGRID) [PMID 25416956]; KRTAP10-7 (IntAct/BioGRID) [PMID 25416956].
GABARAPL1 interacts with KRTAP10-9 (IntAct/BioGRID) [PMID 25416956]; KXD1 (IntAct/BioGRID) [PMID 21516116, 32296183]; KYAT3 (IntAct) [PMID 20562859]; LDHA (IntAct) [PMID 20562859]; LETM2 (IntAct) [PMID 20562859]; LGALS3BP (IntAct) [PMID 20562859]; LGALS7 (IntAct) [PMID 20562859]; LGALS7B (IntAct) [PMID 20562859]; LGMN (IntAct) [PMID 20562859]; LLGL1 (IntAct/BioGRID) [PMID 20562859]; LMNA (IntAct) [PMID 20562859]; LSM2 (IntAct) [PMID 20562859]; LYAR (IntAct) [PMID 20562859]; MAP1LC3A (BioGRID) [PMID 16704426]; MAP4K2 (BioGRID) [PMID 32640226]; MAPK15 (BioGRID) [PMID 22948227]; MATR3 (IntAct) [PMID 20562859]; MCM3 (IntAct) [PMID 20562859]; MCM5 (IntAct) [PMID 20562859]; MDH2 (IntAct) [PMID 20562859]; MEFV (BioGRID) [PMID 26347139]; MIF (IntAct) [PMID 20562859]; MLX (IntAct/BioGRID) [PMID 32296183]; MOV10 (IntAct/BioGRID) [PMID 20562859, 22658674]; MTHFD1 (IntAct) [PMID 20562859].
GABARAPL1 interacts with MYBBP1A (IntAct) [PMID 20562859]; MYBPC1 (IntAct) [PMID 37219487]; MYH9 (IntAct) [PMID 20562859]; MYL6 (IntAct) [PMID 20562859]; NACA (IntAct) [PMID 20562859]; NAP1L1 (IntAct) [PMID 20562859]; NBR1 (IntAct/BioGRID) [PMID 19250911, 20562859]; NCL (IntAct) [PMID 20562859]; NCOA7 (IntAct) [PMID 20562859]; NCOR1 (IntAct) [PMID 37219487]; NDUFA4 (IntAct) [PMID 20562859]; NEDD4 (IntAct/BioGRID) [PMID 20562859, 29251248, 32296183]; NEK9 (IntAct/BioGRID) [PMID 20562859]; NFIA (IntAct/BioGRID) [PMID 32296183]; NIF3L1 (IntAct) [PMID 20562859]; NIPSNAP1 (IntAct/BioGRID) [PMID 20562859]; NIPSNAP2 (IntAct/BioGRID) [PMID 20562859]; NME1 (IntAct) [PMID 20562859]; NPM1 (IntAct) [PMID 20562859]; NSMAF (IntAct/BioGRID) [PMID 20562859, 28514442, 33961781]; NUDT1 (IntAct) [PMID 20562859]; NUDT21 (IntAct) [PMID 20562859]; NUP210 (IntAct) [PMID 20562859]; NUP214 (IntAct) [PMID 20562859]; NUP42 (IntAct) [PMID 20562859].
GABARAPL1 interacts with NUP88 (IntAct) [PMID 20562859]; NXF1 (IntAct/BioGRID) [PMID 20562859, 22658674]; ONECUT1 (BIND) [PMID 14988562]; OPRK1 (IntAct/BioGRID/HPRD) [PMID 16431922, 19001416]; OPTN (IntAct/BioGRID) [PMID 21617041, 31723608, 37219487]; OSBPL3 (IntAct/BioGRID) [PMID 32296183]; PABPC1 (IntAct) [PMID 20562859]; PABPC4 (IntAct) [PMID 20562859]; PABPN1 (IntAct) [PMID 20562859]; PAICS (IntAct/BioGRID) [PMID 20562859, 29149599]; PBXIP1 (IntAct/BioGRID) [PMID 32296183]; PCBD1 (IntAct) [PMID 20562859]; PCBP1 (IntAct) [PMID 20562859]; PCBP2 (IntAct) [PMID 20562859]; PCM1 (IntAct) [PMID 28712572]; PDCD6IP (IntAct) [PMID 20562859]; PDIA3 (IntAct) [PMID 20562859]; PDIA6 (IntAct) [PMID 20562859]; PFN1 (IntAct) [PMID 20562859]; PFN2 (IntAct) [PMID 20562859]; PGAM2 (IntAct) [PMID 20562859]; PGK1 (IntAct) [PMID 20562859]; PHB1 (IntAct) [PMID 20562859]; PHGDH (IntAct) [PMID 20562859]; PI4K2A (BioGRID) [PMID 33961781].
GABARAPL1 interacts with PIK3CG (IntAct/BioGRID) [PMID 20562859]; PIP (IntAct) [PMID 20562859]; PKM (IntAct) [PMID 20562859]; PKP1 (IntAct) [PMID 20562859]; PLEC (IntAct) [PMID 20562859]; PLOD1 (IntAct) [PMID 20562859]; PLOD3 (IntAct) [PMID 20562859]; PLS3 (IntAct) [PMID 20562859]; POF1B (IntAct) [PMID 20562859]; POLR2A (IntAct) [PMID 20562859]; PPIA (IntAct) [PMID 20562859]; PPP2CA (IntAct) [PMID 20562859]; PPP2R1A (IntAct) [PMID 20562859]; PPP2R2B (IntAct) [PMID 20562859]; PRDX1 (IntAct) [PMID 20562859]; PRDX2 (IntAct) [PMID 20562859]; PRDX3 (IntAct) [PMID 20562859]; PRDX4 (IntAct) [PMID 20562859]; PRDX6 (IntAct) [PMID 20562859]; PRKAR1A (IntAct/BioGRID) [PMID 20562859]; PRKCI (IntAct/BioGRID) [PMID 20562859]; PRKD2 (BioGRID) [PMID 30652415]; PRKDC (IntAct) [PMID 20562859]; PRMT1 (IntAct) [PMID 20562859]; PRMT5 (IntAct) [PMID 20562859].
GABARAPL1 interacts with PRNP (BioGRID) [PMID 29791485]; PRPF19 (IntAct) [PMID 20562859]; PRPF38B (IntAct) [PMID 20562859]; PRPF39 (IntAct) [PMID 20562859]; PRPH (IntAct) [PMID 20562859]; PRRC2C (IntAct) [PMID 20562859]; PSMA6 (IntAct) [PMID 20562859]; PSMB1 (IntAct) [PMID 20562859]; PSMB2 (IntAct) [PMID 20562859]; PSMB4 (IntAct/BioGRID) [PMID 32296183]; PSMB5 (IntAct) [PMID 20562859]; PSMC3 (IntAct) [PMID 20562859]; PTBP1 (IntAct) [PMID 20562859]; PTPRR (IntAct/BioGRID) [PMID 32296183]; PWP1 (IntAct) [PMID 20562859]; QPCT (IntAct) [PMID 20562859]; RAB11B (BioGRID) [PMID 33961781]; RAB15 (IntAct) [PMID 20562859]; RAB1A (IntAct) [PMID 20562859]; RAB33B (IntAct) [PMID 20562859]; RAB39A (IntAct) [PMID 20562859]; RAB7A (IntAct) [PMID 20562859]; RABGAP1 (IntAct/BioGRID) [PMID 20562859, 22354992]; RABGAP1L (BioGRID) [PMID 22354992]; RANBP6 (IntAct) [PMID 20562859].
GABARAPL1 interacts with RASSF1 (IntAct) [PMID 20562859]; RASSF5 (IntAct) [PMID 20562859]; RB1CC1 (BioGRID) [PMID 23043107, 28253953]; RBBP4 (IntAct) [PMID 20562859]; RBBP6 (IntAct) [PMID 20562859]; RBM14 (IntAct) [PMID 20562859]; RBM34 (IntAct) [PMID 20562859]; RBM39 (IntAct) [PMID 20562859]; RBMXL2 (IntAct) [PMID 20562859]; RCBTB1 (IntAct) [PMID 20562859]; RCC2 (IntAct) [PMID 20562859]; RCN2 (IntAct/BioGRID) [PMID 20562859, 32296183]; RDX (IntAct) [PMID 20562859]; RESF1 (IntAct) [PMID 37219487]; RETREG1 (IntAct/DIP/BioGRID) [PMID 26040720, 31006538]; RETREG2 (IntAct/DIP) [PMID 26040720]; RETREG3 (IntAct/DIP/BioGRID) [PMID 25416956, 26040720, 29892012, 32296183]; RIGI (BioGRID) [PMID 32513696]; RNF123 (IntAct) [PMID 20562859]; RO60 (IntAct) [PMID 20562859]; RPL10A (IntAct) [PMID 20562859]; RPL10L (IntAct) [PMID 20562859]; RPL11 (IntAct) [PMID 20562859]; RPL12 (IntAct) [PMID 20562859]; RPL13 (IntAct) [PMID 20562859].
GABARAPL1 interacts with RPL13A (IntAct) [PMID 20562859]; RPL14 (IntAct) [PMID 20562859]; RPL15 (IntAct) [PMID 20562859]; RPL18 (IntAct) [PMID 20562859]; RPL19 (IntAct) [PMID 20562859]; RPL21 (IntAct) [PMID 20562859]; RPL22 (IntAct) [PMID 20562859]; RPL23A (IntAct) [PMID 20562859]; RPL24 (IntAct) [PMID 20562859]; RPL27 (IntAct) [PMID 20562859]; RPL3 (IntAct) [PMID 20562859]; RPL30 (IntAct) [PMID 20562859]; RPL31 (IntAct) [PMID 20562859]; RPL36 (IntAct) [PMID 20562859]; RPL4 (IntAct) [PMID 20562859]; RPL5 (IntAct) [PMID 20562859]; RPL6 (IntAct) [PMID 20562859]; RPL7A (IntAct) [PMID 20562859]; RPL8 (IntAct) [PMID 20562859]; RPL9 (IntAct) [PMID 20562859]; RPL9P7 (IntAct) [PMID 20562859]; RPL9P8 (IntAct) [PMID 20562859]; RPLP0 (IntAct) [PMID 20562859]; RPLP1 (IntAct) [PMID 20562859]; RPLP2 (IntAct) [PMID 20562859].
GABARAPL1 interacts with RPN1 (IntAct) [PMID 20562859]; RPS10 (IntAct) [PMID 20562859]; RPS13 (IntAct) [PMID 20562859]; RPS14 (IntAct) [PMID 20562859]; RPS16 (IntAct) [PMID 20562859]; RPS17 (IntAct) [PMID 20562859]; RPS18 (IntAct) [PMID 20562859]; RPS19 (IntAct) [PMID 20562859]; RPS2 (IntAct) [PMID 20562859]; RPS20 (IntAct) [PMID 20562859]; RPS23 (IntAct) [PMID 20562859]; RPS24 (IntAct) [PMID 20562859]; RPS27A (IntAct) [PMID 20562859]; RPS3 (IntAct) [PMID 20562859]; RPS4X (IntAct) [PMID 20562859]; RPS5 (IntAct) [PMID 20562859]; RPS6 (IntAct) [PMID 20562859]; RPS7 (IntAct) [PMID 20562859]; RPS8 (IntAct) [PMID 20562859]; RPS9 (IntAct) [PMID 20562859]; RPTN (IntAct) [PMID 20562859]; RSL1D1 (IntAct) [PMID 20562859]; RTCB (IntAct) [PMID 20562859]; RTN3 (BioGRID) [PMID 31006538]; RUVBL2 (IntAct) [PMID 20562859].
GABARAPL1 interacts with S100A11 (IntAct) [PMID 20562859]; S100A16 (IntAct) [PMID 20562859]; S100A2 (BioGRID) [PMID 35831314]; S100A8 (IntAct) [PMID 20562859]; S100A9 (IntAct) [PMID 20562859]; SAFB2 (IntAct) [PMID 20562859]; SAMHD1 (IntAct) [PMID 20562859]; SCYL3 (IntAct/BioGRID) [PMID 25416956, 32296183]; SDHA (IntAct) [PMID 20562859]; SDHB (IntAct) [PMID 20562859]; SEC23A (IntAct) [PMID 20562859]; SEC24A (IntAct) [PMID 20562859]; SEC24B (IntAct) [PMID 20562859]; SEC24C (IntAct) [PMID 20562859]; SEC62 (BioGRID) [PMID 31006538, 33961781]; SERBP1 (IntAct) [PMID 20562859]; SERPINB13 (IntAct) [PMID 20562859]; SERPINB2 (IntAct) [PMID 20562859]; SERPINB3 (IntAct) [PMID 20562859]; SERPINB4 (IntAct) [PMID 20562859]; SF3A1 (IntAct) [PMID 20562859]; SF3B3 (IntAct) [PMID 20562859]; SFN (IntAct) [PMID 20562859]; SFPQ (IntAct) [PMID 20562859]; SIRT1 (BioGRID) [PMID 18296641].
GABARAPL1 interacts with SLC25A3 (IntAct) [PMID 20562859]; SLC25A5 (IntAct) [PMID 20562859]; SLX4IP (IntAct) [PMID 19596235]; SNCA (BioGRID) [PMID 18541383]; SNRNP200 (IntAct) [PMID 20562859]; SNRNP70 (IntAct) [PMID 20562859]; SNRPB (IntAct) [PMID 20562859]; SNRPC (IntAct) [PMID 20562859]; SNRPD1 (IntAct) [PMID 20562859]; SNRPD2 (IntAct) [PMID 20562859]; SNRPD3 (IntAct) [PMID 20562859]; SNRPE (IntAct) [PMID 20562859]; SNRPG (IntAct) [PMID 20562859]; SPTAN1 (IntAct) [PMID 20562859]; SPTBN1 (IntAct) [PMID 20562859]; SQSTM1 (IntAct/BioGRID/HPRD) [PMID 16189514, 19250911, 20562859, 21617041, 21691068, 25416956 and 4 more]; SRP14 (IntAct) [PMID 20562859]; SRPK1 (IntAct/BioGRID) [PMID 23602568]; SRPK2 (IntAct/BioGRID) [PMID 23602568]; SRRT (IntAct) [PMID 20562859]; SRSF1 (IntAct) [PMID 20562859]; SRSF3 (IntAct) [PMID 20562859]; SRSF5 (IntAct) [PMID 20562859]; SRSF7 (IntAct) [PMID 20562859]; SSB (IntAct) [PMID 20562859].
GABARAPL1 interacts with SSBP1 (IntAct) [PMID 20562859]; SSR4 (IntAct) [PMID 20562859]; STBD1 (IntAct/BioGRID) [PMID 20562859, 21893048, 26186194, 28514442, 33961781]; STK3 (IntAct/BioGRID) [PMID 20562859, 31857374]; STK4 (IntAct) [PMID 20562859]; STRN3 (IntAct/BioGRID) [PMID 32296183]; SUPT16H (IntAct) [PMID 20562859]; SYNCRIP (IntAct) [PMID 20562859]; TAF15 (IntAct) [PMID 20562859]; TAGLN2 (IntAct) [PMID 20562859]; TAX1BP1 (IntAct/BioGRID) [PMID 26451915, 31723608, 32296183]; TBC1D1 (BioGRID) [PMID 22354992]; TBC1D10A (BioGRID) [PMID 22354992]; TBC1D10B (BioGRID) [PMID 22354992]; TBC1D15 (IntAct) [PMID 20562859]; TBC1D16 (BioGRID) [PMID 22354992]; TBC1D17 (BioGRID) [PMID 22354992]; TBC1D2 (BioGRID) [PMID 22354992]; TBC1D25 (IntAct/BioGRID) [PMID 22354992, 28514442, 32296183, 33961781]; TBC1D2B (IntAct/BioGRID) [PMID 20562859, 22354992]; TBC1D5 (IntAct/BioGRID) [PMID 22354992, 25416956, 32296183]; TBC1D7 (BioGRID) [PMID 22354992]; TBC1D9 (BioGRID) [PMID 22354992]; TBC1D9B (BioGRID) [PMID 22354992]; TCP1 (IntAct) [PMID 20562859].
GABARAPL1 interacts with TECPR2 (IntAct) [PMID 20562859]; TENM3 (IntAct) [PMID 20562859]; TEX10 (IntAct) [PMID 20562859]; TEX264 (BioGRID) [PMID 31006538]; TF (IntAct) [PMID 20562859]; TFG (IntAct) [PMID 20562859]; TGM1 (IntAct) [PMID 20562859]; THAP7 (IntAct/BioGRID) [PMID 32296183]; TIA1 (IntAct) [PMID 20562859]; TIAL1 (IntAct) [PMID 20562859]; TIMM50 (IntAct) [PMID 20562859]; TMED10 (IntAct) [PMID 20562859]; TMEM131 (BioGRID) [PMID 32296183]; TMEM160 (IntAct/BioGRID) [PMID 20562859]; TNIP1 (IntAct/BioGRID) [PMID 25416956, 31515488, 32296183]; TNRC6B (IntAct) [PMID 20562859]; TOP1 (IntAct) [PMID 20562859]; TP53INP1 (IntAct/BioGRID) [PMID 32296183]; TRA2A (IntAct) [PMID 20562859]; TRAP1 (IntAct) [PMID 20562859]; TRIM21 (IntAct/BioGRID) [PMID 20562859, 26347139]; TRIM32 (BioGRID) [PMID 31685529]; TTBK1 (BioGRID) [PMID 33961781]; TUBA1C (IntAct) [PMID 20562859]; TUBA4A (IntAct) [PMID 20562859].
GABARAPL1 interacts with TUBB (IntAct) [PMID 20562859]; TUBB1 (IntAct) [PMID 20562859]; TUBB4B (IntAct) [PMID 20562859]; TXN (IntAct) [PMID 20562859]; U2AF2 (IntAct) [PMID 20562859]; U2SURP (IntAct) [PMID 20562859]; UBA5 (IntAct) [PMID 20562859]; ULK1 (IntAct/BioGRID) [PMID 20562859, 23043107, 28253953]; ULK2 (IntAct) [PMID 20562859]; UMAD1 (IntAct/BioGRID) [PMID 32296183]; VCP (BioGRID) [PMID 29149599]; VDAC2 (IntAct) [PMID 20562859]; VDR (BIND/BioGRID/HPRD) [PMID 15604093]; VIM (IntAct) [PMID 20562859]; VTN (IntAct) [PMID 20562859]; WBP2 (IntAct) [PMID 20562859]; WDFY3 (IntAct/BioGRID) [PMID 24668264]; WDR11 (IntAct/BioGRID) [PMID 20562859]; WDR45B (IntAct) [PMID 20562859]; WDR77 (IntAct) [PMID 20562859]; XPO1 (BioGRID) [PMID 26673895]; XRCC6 (IntAct) [PMID 20562859]; XRN2 (IntAct) [PMID 20562859]; YAE1 (IntAct) [PMID 20562859]; YLPM1 (IntAct) [PMID 20562859].
GABARAPL1 interacts with YTHDC2 (IntAct) [PMID 20562859]; YWHAB (IntAct) [PMID 20562859]; YWHAE (IntAct) [PMID 20562859]; YWHAZ (IntAct) [PMID 20562859]; ZBTB22 (IntAct/BioGRID) [PMID 32296183].